neuromuscular junction
Caenorhabditis elegans, Gene Ontology annotations

The junction between the axon of a motor neuron and a muscle fiber. In response to the arrival of action potentials, the presynaptic button releases molecules of neurotransmitters into the synaptic cleft. These diffuse across the cleft and transmit the signal to the postsynaptic membrane of the muscle fiber, leading to a change in post-synaptic potential.

Identifier: GO:0031594
Parent terms: is a synapse
Aspect: cellular component
Evidence codes: IBA biological aspect of ancestor; IDA direct assay; IMP mutant phenotype

Genes annotated directly (17):
- cam-1 (Tyrosine-protein kinase receptor cam-1): located in, IDA PMID:15944127
- casy-1 (Calsyntenin C-terminal domain-containing protein;Secreted calsyntenin-1): is active in, IDA PMID:29529030
- col-99 (Cuticle collagen 99;Putative cuticle collagen 99): located in, IDA PMID:26667623
- dlg-1 (Disks large homolog 1): is active in, IBA
- eat-2 (Neuronal acetylcholine receptor subunit eat-2): located in, IDA PMID:15020415
- elp-1 (Echinoderm microtubule-associated protein-like elp-1;HELP domain-containing protein): located in, IDA PMID:19014691
- exp-1 (Gamma-aminobutyric acid receptor exp-1): located in, IDA PMID:14555952
- fsn-1 (F-box/SPRY domain-containing protein 1): is active in, IDA PMID:15208641
- molo-1 (MOLO1 domain-containing protein): located in, IDA PMID:22922783
- oig-4 (Immunoglobulin domain-containing protein oig-4): located in, IDA PMID:21252855
- rpm-1 (E3 ubiquitin-protein ligase rpm-1): located in, IDA PMID:10839353
- rpy-1 (43 kDa receptor-associated protein of the synapse homolog): is active in, IBA
- tom-1 (Lethal giant larvae homologue 2 domain-containing protein;V-SNARE coiled-coil homology domain-containing protein): is active in, IDA PMID:16880125; IMP PMID:16880125; IDA PMID:16895441; IMP PMID:16895441; 1 more
- unc-13 (Phorbol ester/diacylglycerol-binding protein unc-13;Protein kinase C): is active in, IBA
- unc-46 (Lysosome-associated membrane glycoprotein 5): located in, IDA PMID:17558401
- unc-57 (Endophilin-A homolog): located in, IDA PMID:14622579
- unc-63 (Acetylcholine receptor subunit alpha-type unc-63): located in, IDA PMID:17629760
